response to olanzapine
Rattus norvegicus, Gene Ontology annotations

Any process that results in a change in state or activity of a cell or an organism (in terms of movement, secretion, enzyme production, gene expression, etc.) as a result of an olanzapine stimulus.

Identifier: GO:0097333
Parent terms: is a response to nitrogen compound
Aspect: biological process
Evidence codes: IEP expression pattern

Genes annotated directly (1):
- Comt (catechol-O-methyltransferase): involved in, IEP PMID:15964593
